# NR2F2

Organism: Homo sapiens
Source: Harmonizome dataset JASPAR Predicted Human Transcription Factor Targets 2025
Set type: transcription factor
Association: target gene-transcription factor associations predicted using known transcription factor binding site motifs
Measurement: association by computational motif search

nuclear receptor subfamily 2, group F, member 2. This gene encodes a member of the steroid thyroid hormone superfamily of nuclear receptors. The encoded protein is a ligand inducible transcription factor that is involved in the regulation of many different genes. Alternate splicing results in multiple transcript variants. [provided by RefSeq, Mar 2010] (NCBI Entrez Gene Database, 7026)

Genes (2097):
SLC39A13-AS1, LINC02762, H4C15, OPN1MW3, H2AC11, STARD5, GNRHR, SFTPA2, COQ8A, GRAMD1A, TBC1D3G, H3C7, SSR4, KRTAP2-2, DUT-AS1, IL33R, IL18R1, PLAAT4, PNKD, PTBP1, POTEB3, TARP, GUCA1ANB-GUCA1A, PINX1, IL9R,
GRK2, COMTD1, CDC42EP1, TRAPPC8, CRIPTO3, TMEM123, GSTT2B, IFNA2, FTSJ3, LORICRIN, KTN1, KRTAP2-3, NLRP4, OCM, SSH1, LEMD3, LIN9, VPREB3, SPINK1, PACRG, TGM4, INTS8, SND1, TSHB, UGT1A10,
UGT3A2, NAA15, CEACAM21, NDUFA9, AKAP3, RPL34, USP37, ZNF701, MTRR, CFAP90, MICAL2, ATP6V0B, PHACTR3, FLVCR1, SHOX, CCM2L, HNRNPCL4, GAS2L1, MTMR9, ZNF85, STEAP2, RAB26, SPINT4, OSBPL10, UNC45B,
SOS1, SYCP2, ATOH8, OR5M11, TMPRSS2, MGST2, HIGD1C, ITFG2, CYP27B1, UGT2A2, PRAMEF26, OR56A5, OR1D5, CARD14, SPPL2A, VASP, CDHR4, PLCG1, POU6F2, MRPL42, MPZ, SSU72L5, ENTPD7, MYO7B, HINT3,
TCF7L2, EME2, ZNF296, NAPG, MESD, MRPS34, RIMOC1, SMIM7, OR4F29, OR4F21, OR4F16, PSMD11, ENTPD3, USP17L4, TAS2R40, TARS1, PROX2, HADHA, PRR20E, CHRNA6, FUNDC1, OR8B4, CLDN12, DMAP1, CSP2,
RERG, SH3BGRL, DACT2, TBC1D28, OGFR, PMPCB, IFITM2, ANGPTL8, RAB17, MT1H, TAC4, TBC1D3I, RANBP17, NBPF12, GZMH, OR52K2, MAGEB2, ZNF473, FAM50B, FUT3, ZFP91, LPXN, CBLL1, ATF7IP2, ASDURF,
SLC7A9, SLC51A, ZDHHC19, SLC22A7, CUBN, RBAK-RBAKDN, WNT2, DDI2, MAGEB17, PSME3, HTRA4, USP17L1, PROC, JADE2, USP17L10, HPCA, RNASE8, FGFRL1, TM2D3, NPHP1, PRAMEF2, PDCD1, ENDOU, OR5I1, FETUB,
ADAT2, XAGE5, ASS1, COA3, FGF13, PPARA, PEX3, PPIP5K2, PTPRU, ADNP2, FOLR3, EYS, KCNMB3, ARMCX5-GPRASP2, ZNF598, NPW, SELENOP, CNOT9, HLA-DRB1, KRTAP11-1, GTF2F1, DSPP, BCL11B, SPINK13, TNFAIP3,
CFAP74, NAP1L5, CCDC172, KDM3A, ATP1B3, ATP5F1B, SPDYE8, CT45A10, TINAG, LRRC25, POLRMT, ODF1, SPSB4, CAPN11, SYS1, DIRAS1, PCDHGA5, DPYD, PPM1N, TMOD3, TBPL2, LAYN, ACSL6, PARM1, SLK,
SERPINC1, GLTPD2, CLEC4M, GPBP1L1, DLGAP5, IGFBP2, CA4, HSD3B7, SLC7A4, MT1B, SH3TC1, SLC51B, FFAR2, CRHBP, KLK13, CEACAM16, RTL6, ERVFRD-1, SKI, MICA, CD274, ZNF431, ARF6, EPX, NATD1,
RPS6KL1, RBM23, ABI2, RPE, CDH26, DQX1, SLC17A4, MAGEB5, OR8U3, CRB2, SGK3, ZNF716, KLC3, APLNR, CAPZA2, AMER3, TSR2, LARGE2, OR11H2, REM1, PCDHGA3, MYH3, EMC3, OR2T34, TLX2,
COA1, TNFRSF10C, TTI1, RPRD1B, XKR9, LACTB2, FAM185A, VIM, STRIT1, SPRR5, ATP8A2, CEACAM6, CEPT1, OR1N2, ZNF575, JPH2, TMEM278, MAML1, C1QTNF1, FAM193B, CIPC, WDR26, LDHD, PANK2, SLC38A1,
SSU72L3, CXCL10, NECAB3, FAM110A, ANKMY2, PPARG, HABP2, H2BC4, IFNA5, ZNF878, MAP4K2, SMR3B, CFAP61, KRTAP20-3, NRP1, ITIH3, HOXC6, OR4S2, ADPGK, MAGEA9, SH2D3C, UQCC1, TECRL, SLC9A4, HPGDS,
SCN1A, TMPRSS11E, LGALS14, DAZ2, DAZ4, CYP8B1, SGPP2, METAP2, GATA6, ZNF583, PRR14L, LCE6A, CCR6, SPATA19, HSD3B2, BHMT, XDH, CXCL13, TIMM9, KIAA0586, FCRL6, MRPL37, TTR, LGALS16, BMF,
OR2S2, MLKL, ANTXR1, CRYBB1, LCA5L, ABHD5, MOGAT2, P2RX7, NUDT15, B3GLCT, ATP5PO, CCDC88B, KCNJ8, AASDH, TBC1D3, OLFM4, TBC1D3B, TBC1D3L, BGN, RD3L, LHFPL7, TMEM62, MIA3, PTGES3L-AARSD1, IGFN1,
PTGES3L, RUNDC1, SEC24C, GLT6D1, ASF1B, IKBKG, COMMD9, VAMP7, RAB43, HIGD2B, BBS4, TACR2, NAPEPLD, SCNN1D, NDUFA7, MAGEA12, GTF2H2C, CSAG1, CREB3L3, EXOSC3, KRI1, LCT, SPAM1, TSKU, ASMT,
SERPINB9, GOLGA6L2, YOD1, ASB17, OVOL1, SPMIP11, EDAR, SRRM5, CD1E, OR4F15, VPS72, OTUB1, NAXD, STK4, CCT8L2, CRLF2, ARMH1, CYCS, DENND1C, MAGEC1, SCGB1D2, APOL4, ZBTB32, MCCC1, STX4,
ZNF623, CLSTN1, ACKR4, CHGA, LHFPL5, MAOB, INMT, ALPK3, OR5K2, ALPP, AQP12B, CDY1, SCGB1A1, CDY2A, HIF3A, TNPO2, DNMT3B, ZUP1, SLC7A6, STOX1, TTLL10, APOBR, IDI2, NIPSNAP3A, RARS1,
PCNA, AP5S1, TASOR2, HLA-DRB5, MFSD8, SEMA3E, GBA1, NME1-NME2, CMC4, AP3S2, ERP27, FNDC7, SCN1B, DLST, STMN3, OR8D4, TTC12, LIMD1, SPINK5, GABPA, DEFA1B, DEFA3, DEFA1, CCDC182, MS4A6E,
CCR7, CAVIN3, PTH2R, PPP1R27, IL13RA1, MED12L, METTL13, ASTE1, GPR119, TFPI, SMYD5, PCDHA1, SYNPR, TAF11L2, DKK3, TAFA1, SOCS5, LILRA4, WDR77, SULT1C4, GJB4, EFR3A, PPP3R1, GLIPR1, GFAP,
ZNF396, NBPF19, POM121, SAP30BP, RECQL5, MPZL3, ZNF347, PDSS1, TBXT, DCTN2, H2BC11, SAXO4, COLEC12, BORCS5, GOLGA8S, TMEM68, NUP50, BPIFB2, BRICD5, ZNF761, MMP24OS, GRXCR2, PRKN, SLC25A35, TAF15,
CYSLTR1, RBM7, ALDH5A1, GPLD1, NUP155, SRPX2, ERVV-1, NCF1, ACTL7A, FOXN4, SEC31B, SSX5, MAGEE2, TMEM71, THSD4, DDX18, GOLGA6L24, GOLGA6L26, PFKFB4, RAP2C, DUSP19, ANKDD1B, SSU72L4, ATAD3A, GMEB1,
RNF7, SEC14L1, CRYGA, KIAA1586, CDKL3, NOAZFP, PMM1, NOXRED1, SMOX, NADSYN1, KBTBD6, CCDC7, PRAM1, MRFAP1L2, CLRN2, CKMT2, PCDHGB7, VCF2, COPS3, MC2R, DOK7, TOP2B, MTAP, ZNF607, TGFB2,
MFSD11, AGR3, AGXT, RAI1, OR2G6, SDR42E2, IPO11, TEX47, IFNA21, MEFV, IFNA14, VWA2, VSIG2, SLC25A16, PRAG1, ZNF140, TRIM38, PRSS16, PTHLH, ZMYM6, SERPINA10, SMIM15, MYZAP, MS4A13, TRIM26,
CD22, CENPF, AKAIN1, GNAT3, GRIK5, FAM117A, GIN1, NHLRC1, S1PR4, PSORS1C2, NDUFA12, BBX, TMUB1, INIP, MARCHF2, PSENEN, DNAJC5, ZNF133, TRIM54, SCN4A, TUBB, PDZK1IP1, FMO4, MUC17, RPL39L,
OR10G6, PDZD2, MPL, CXCR1, UBAP2L, DLL1, CYSLTR2, HID1, SORBS3, KRCC1, ENY2, DSCAM, SMIM30, RORA, ADGRD1, IGFL1, HACD1, CD2AP, ANP32B, QNG1, GH2, GIMAP4, SLC9A7, KIRREL1, RTP2,
EMP1, PLRG1, MCTS2, OR11L1, TRIM49D2, AMBRA1, DDX3Y, OR10J5, H3C13, GPR149, UGT1A8, CHST6, ALG9, CCDC181, RBM14-RBM4, DEFA5, LEPROT, APLP1, CHMP5, NPEPL1, HADHB, OGDHL, RNASEH1, TMEM139, BTN2A2,
TMSB10, GPR55, SEC14L4, MYSM1, CASP9, PRKG2, ECHDC2, NBR1, ETF1, GSTA3, LRRK2, HSD3B1, CCND3, SPATC1, CATIP, RFX1, CCNB1IP1, PRAMEF10, PRAMEF11, HDAC11, PRAMEF6, PRAMEF4, SOCS4, BCCIP, KLF18,
OTULIN-DT, WFDC13, SPCS1, HACL2, ALPL, RNF123, SLC2A6, APOC3, CTNS, RASSF8, STRA8, SHPK, SMARCD3, ZNF669, LRRC51, MRPL40, ZNF735, EMC4, WTAP, ABCC2, VDAC2, ABCC10, TMEM69, STK16, GTPBP3,
GDNF, ANO8, ODAM, HHLA1, SPANXN4, INPP5J, MTRF1, IL27, LMNB2, CLK4, IFT172, ZBTB43, FOXQ1, SNRNP35, RIPOR1, LEUTX, KLK12, COX6A2, PLGLB2, MFAP5, SCNN1G, KRT84, ANTKMT, BASP1, CCDC196,
P2RX4, CORO7-PAM16, AMIGO1, JDP2, PHB2, SLC35G3, EMG1, PIMREG, KLHL33, COX6C, TXNRD1, TYR, IVL, GPR179, IDH3B, CENPK, S100A5, PPWD1, DNMT3L, PDK2, OR52D1, USP1, ZDHHC7, TXNL1, NMT1,
BOLA3, HAS3, MAG, NDUFAB1, LOXL2, TAS2R19, EPHX4, ZDHHC13, RNF43, SIGLECL1, ZMAT4, PSAPL1, GKN1, RPS6, PPP1R9A, ZNF589, ZNF91, MYOC, MYOF, STON1, CDIP1, NUGGC, RPL11, PCGF5, MED26,
TBKBP1, ZNF92, CCDC33, MAGEB1, LNC-LBCS, CHST12, KRT25, RSPH14, RAB36, MRPS5, PRSS3, ANKUB1, CSTF3, HTR1F, ARTN, MRPS6, ZNF276, EVA1A, DPEP3, SLC5A3, NUMA1, GARIN6, ALDH3A2, ASAH2, OR2T8,
PATE3, CNOT10, EEF2, TEPSIN, NDUFAF8, ATXN1L, AOC2, UCHL1, GRAP2, RNF2, USP21, SMARCA2, EEF1AKMT3, CLEC4F, GOLGA6D, GOLGA6B, TMEM72, SNX6, SMIM22, SEPTIN12, IL10, PTPRZ1, NFXL1, MMP19, SP2,
ROMO1, UGT1A5, PIGL, MINDY4, PRR30, DNAJC16, HSPB7, RPIA, ACADM, CRY2, TTC39B, EIF2AK3, REC114, PEA15, NAT8, IP6K2, SERPINE2, METTL9, BPIFB4, CTRC, PYGO2, NUDT19, SRP68, UCP1, OR4C5,
GOLGA1, ZNF852, GOT2, ZNF354C, TMEM151B, TMEM260, JHY, SENP8, SHC3, IRAG2, SNRPB2, VDR, TMEM50B, LYRM7, ACOXL, IQCB1, CA3, SLC25A15, FAM240B, ITGB1BP2, VNN1, GUCY2C, RNF167, SLC25A11, VGF,
CSNK2B, LIPF, DAPK2, SDHD, TIMM8B, CSF3, GABRB2, OR51F1, SHISAL1, IFNW1, COL11A1, FITM1, TSSK2, OR6S1, BLNK, DECR1, COXFA4, AMT, C4B, SEC22A, ADGRV1, DHX35, ZNF101, C4A, LILRA1,
COX18, CALML6, SLC2A12, NOSTRIN, PHF7, ABCC9, TMEM247, LCE2C, CDK5RAP1, ARFGAP3, GLRX2, ZNF527, MPHOSPH10, KLHL4, POTEC, UQCRB, ANXA6, OR6M1, MCEE, CFHR5, KCNK13, SNAP25, TRPT1, NUDT22, EHD1,
GOLGA8R, GOLGA8O, CLEC1B, DEFA6, NT5DC1, LRRC18, SLC6A13, PACRGL, ZACN, METAP1, ABHD12B, ACSBG2, COL17A1, TGM6, GDPD4, HADH, ASAH2B, PPP1R26, TRPV2, SLC45A2, COQ9, CIAPIN1, DNAJC27, CENPN, SLC6A5,
FLAD1, RAPGEF6, PLGRKT, SLC11A1, POTEI, SLC6A7, OR10K2, FRMD4A, BFSP2, SLC18A1, GULP1, MCM10, GNAI2, UNC5B, SMIM12, DCAF6, ADH7, ESM1, SLC17A3, PDXK, RBL2, FKBPL, KLK10, SCGB1D1, TPSB2,
EI24, ADCK5, PHOSPHO2, LMF2, KLHL23, CFAP210, GLIS1, PGAP3, POLG2, SLC35C1, TBC1D21, ITPA, ZNF620, ZNF619, SELENOI, CRCP, ZNF138, DUS1L, ATG4D, PSG6, DRICH1, SRGAP1, ATP4B, ZNF892, DNAJB5,
MAGIX, RACK1, KRTAP19-8, RFC2, LRIT2, NR5A2, RPS28, NOP14, TNS4, HTR6, NEO1, MAP1LC3A, LSM11, TSLP, MAGEA2B, MTG1, MAGEA3, CCR3, EDARADD, GPX4, ZNG1A, CDPF1, POLR3C, AQP7, RNF115,
FICD, UPF3A, SEC24D, DAO, CEP164, MARCHF7, ODF2L, GPX8, NFYC, FAM25G, ZNF718, TMEM268, GPR148, CD37, SLC35G5, ASB15, SLC9A5, OPLAH, VCL, CT45A8, EPS8L2, RPL28, TNNT2, UBAP1, WWP1,
NAGLU, FAM221B, GDAP1, IREB2, GPR22, LINC02268, FUT5, TLR4, TSTD1, PDCD1LG2, CASC3, TIMM10, MYOG, PIM3, TUNAR, SLC4A2, OR5D14, AMPD2, FAM187B, DRAXIN, CDKL4, HSPA12B, HSPB8, RNF4, CCL8,
SMIM33, APOL3, FAM114A2, PTCD1, MFAP3, KRT36, APOL6, RHOBTB1, TRMT9B, HLA-A, ATAD1, ITM2C, MATN2, PRPF38B, PRKACG, ACVRL1, SNRPA, CACNA1G, ALPK2, BAZ2B, AQP2, MYO16, CDCA2, TFB2M, IL17REL,
PAQR4, CNST, ATG101, SPNS1, C1QTNF8, GOLPH3, PHLDB1, KDM4B, UBXN10, TMEM53, VRK3, CNOT6, ZNF729, PLEKHF1, DBNDD2, EXOC6, TMPRSS5, TANK, ASF1A, TP53RK, NRAS, PRR16, OR10P1, SFRP2, ZGPAT,
OR2A4, STX19, UBE2J1, SGCD, SNRPE, GTF2B, SFTA2, IL25, CCAR2, GOLT1A, BRMS1L, RRAS, WAPL, SMIM38, PLA2G4B, LGALSL, SEC14L3, SH2D4A, PXMP2, DDX56, PI16, COL7A1, PSMA6, CD79A, IL38,
FHDC1, PLEKHB2, SBNO2, TMEM229B, TACSTD2, SLC34A1, HBD, RBPJ, BMPR1A, RLIG1, NAA35, CDS2, SCYGR3, MRGPRG, DRGX, POLD1, LCE3D, FUS, ZNF44, DUSP16, POGK, PPIH, HSD17B8, TNS2, FAM3C,
NR1H3, MSMO1, IFNGR1, GOLGA8T, GOLGA8Q, GOLGA8N, GOLGA8H, GOLGA8J, RNF19A, DGKH, FYB1, PHKB, RPL27, RASL10B, HORMAD1, PPP3CC, PSMA3, LRRC74A, ANGEL1, TRIOBP, KRTAP10-1, ITGB7, DRD4, MFSD6L, DUOXA1,
RNF103-CHMP3, FAM174C, ZNF417, CALU, FCHSD1, STXBP5L, RPS27A, INO80, CEP250, BRD8, UBE2T, DNALI1, REG4, GDF5, DVL3, SLC28A1, DMRTC1B, CACHD1, MPHOSPH9, AEBP2, BCL2L2, SMAD4, GP5, PNOC, TRIM6-TRIM34,
ERVK3-1, CRABP2, ERH, USHBP1, CDK5R1, RHOQ, CPNE6, MASP2, ELP3, NPEPPS, ZNF391, PLA2G2C, DMBT1, REEP4, SYNGR1, CATSPERE, SF3B5, OSCAR, TMEM184A, NDUFA3, MAGEB6B, DSC3, TOPAZ1, DAW1, MMP1,
OR52A1, OR4K5, PDE6H, REXO2, MRPL13, PLA2G15, ATG16L1, CABLES2, STAMBPL1, FAM24A, BSCL2, PIP5K1C, STON1-GTF2A1L, OR2A25, MRGPRD, MYL12A, NEMF, SYNDIG1L, SLC29A3, SARM1, BPTF, CD69, AMZ2, PCDHGA11, FAM156B,
CYB5A, PSMD13, NFKBIZ, UBAP1L, CCL23, WDR75, NSFL1C, SIRT3, APEX1, TAS2R9, HTR3C, EIF3F, ARHGAP11A, PTPRA, CIC, TM4SF19, TAS2R42, MYO1H, SLC35B3, AKR1C1, C3AR1, ACTMAP, RAMACL, SLFN12L, PWWP3A,
USP17L30, PLOD3, USP17L21, TIGD6, USP17L28, USP17L22, USP17L23, USP17L20, USP17L5, USP17L29, USP17L26, USP17L27, USP17L24, USP17L25, GPD2, IDNK, RTEL1, RNF34, RPL38, USP17L19, USP17L17, USP17L15, USP17L13, USP17L11, USP17L18,
CD4, PGA4, PGA5, KIF17, OR4E1, RAMP2, RPL26L1, S100PBP, CGAS, SLC37A1, ETNPPL, PLK4, TMEM233, WDR13, HTATIP2, ZNF382, IFT22, PNMA8A, SASH3, SACK1C, GOLGA6L4, ACP2, LAMA4, ZFP36L1, MRPL35,
PRKRIP1, STMN4, RPL10L, TPRX2, CCDC134, CISH, MAPKAPK3, PPAN-P2RY11, RNASE7, KAT7, CAMK4, PCDHB11, FARP1, SEMA4G, RTL8B, RFX5, TGM7, UGT1A9, GNPDA1, OTOA, TICAM1, PRKCA, NCK1, TINAGL1, GPHN,
SDCBP2, COQ4, BACC1, TRIM44, SLC25A20, ECSCR, RDH8, H2AB1, H2AB2, FKBP14, ADAMDEC1, SPANXA2, ZNF641, KATNA1, CDKN2A, GDPGP1, LRPAP1, VIL1, KISS1R, CRAT, SDF4, IGLL1, OSBP2, CEP70, STK31,
COLQ, EPAS1, SLPI, RBM4B, PHTF1, SLC22A8, USP3, ITGA6, ZNF573, NAIP, KIAA1328, PRAMEF1, ACTL7B, NANOS2, CFAP43, DLK1, UTP4, IGF2, KCNC2, ANGPTL3, BUB1B, OTUD6B, GPC1, BCL2L14, OR8H3,
SLC22A6, FBN2, POLR2H, C1QTNF3, RBM42, OR4L1, IFNA16, GPC6, EIF1AY, BNIP5, ADGRD2, NAMPT, NTMT2, SEC22B, PDCD6IP, FABP1, CFP, KRT82, HIGD2A, NOP16, TMEM106A, H2BC1, LGALS12, LDLRAD4, OR11H4,
CFAP107, RB1CC1, FBXO27, SAGE1, DCTN6, ERICH5, NDUFA5, LDHA, AMZ1, UGT2B4, ACTL6B, LELP1, DEFB116, TFF1, GPX2, PROP1, SRRD, SAXO2, SLC3A2, LYSMD1, PPM1L, EFL1, TEX14, CNKSR1, DYRK2,
MAK16, IGBP1C, OR52N4, GOLGA8G, GOLGA6L6, CCDC185, ABHD17C, OR13A1, AOC3, KRTAP13-2, CYP4A22, SEC24A, FRRS1, MLPH, GOLGA6L1, MEP1A, KCTD21, FZD9, MYCN, SMIM3, OR11H1, NDUFS5, OR11H12, MAST4, CCER2,
MCTP2, DHX29, ISLR, LRRC53, CATSPERG, CMKLR1, MTREX, SCAND3, UTS2B, SERPINA9, DNAJC25, BDNF, DNAJC25-GNG10, IER3, GKAP1, PPM1B, MIOX, SLC48A1, POM121L12, IL1RAP, NKTR, MYBPC3, LGMN, SSU72L2, SSU72L1,
CCDC70, HLA-G, SLC20A1, SLC41A2, EIF1B, FUT6, HBEGF, KIF20B, UBP1, EPRS1, DHX40, PWP2, KIAA1210, JTB, EEF1AKMT4-ECE2, PBK, GUCY2D, ATP13A5, RABEP1, PNPLA6, KRTAP1-3, PRX, SLC24A4, SIX1, CCNT1,
DHCR7, SEPHS2, ZSCAN2, CALML3, RGS22, ZNF529, GPC3, KCNJ5, SIRPB2, TBC1D31, VPS11, HNRNPAB, SERPINA2, LSMEM2, SLC9B2, CRYGB, MOSMO, TAPBPL, OXSM, ASNS, FTCD, ZNF717, SLC25A2, GPR31, CNTD1,
KRTAP1-5, GPKOW, ZSCAN10, ABHD1, LRRFIP2, TBC1D3K, TBC1D3E, DLX3, CDH10, IL13RA2, ADAMTS13, SLU7, PTTG1, TOR1AIP1, TAGAP, SNAPC1, ZFP69B, SIGLEC6, ZSCAN5A, STK24, ZBTB8A, DEFB112, DNAJC5G, ZNF19, LEP,
REP15, TSPAN14, AK7, ABAT, PLA2G4F, ZNF483, ADIPOQ, STMN2, GALNTL6, GAR1, TEX50, PCDHA12, ZNF141, TRAF3IP3, ANK3, RNFT2, METTL14, CENPW, AURKAIP1, TES, PIGW, UACA, KL, SPRING1, SMIM29,
TMEM109, TCEAL1, GFRA1, TRPM6, POM121C, FMO1, SYNPO2, DDX39B, TRIM42, CYB5R4, KMO, RIMBP2, KBTBD7, RNF223, MUC13, KRT1, TGM3, FAM186A, DCPS, CXCR6, TMEM184C, LHX9, SLC47A2, UBXN6, NUP205,
CERS6, OR2T11, PRAME, ZNF212, MYO1G, CD79B, H3-5, CALM1, RETNLB, SLC14A2, RGS16, OR13H1, FDXACB1, TLCD2, CD226, IFNA7, IFNA10, DYDC1, FCRL4, CLRN1, DLL3, TMEM45B, MRPL24, CYLD, TNFSF12,
ZNF883, TLCD4, USP19, ZNF415, SCGB1C2, NIPAL1, COL19A1, OR5B3, FYCO1, APOL2, SLC10A5, MRS2, LCE3E, HLA-DOA, PDE4A, SPATA16, KCNJ14, AGPAT1, UHMK1, PHKA1, RNF11, REG1B, KRT77, CCDC17, NFIB,
SPAG7, CDC25A, CLCN6, TMEM94, PRMT2, SIN3B, PPP1R35, DEFB104A, CDC14C, NPC1, KLHDC8A, ZNF841, COPZ2, RCOR3, NDUFS4, ZNF432, TMEM239, CD3E, CLTB, HTR3B, VN1R2, RESF1, HAVCR1, SLC24A5, PM20D1,
MAGEB18, UGT1A3, ANKRD40CL, EDNRA, MGA, PCDH15, CTNNA1, SLC27A5, TNIP3, AP1G1, SLC30A4, ZNF609, VNN2, GSTO1, KRTAP4-9, OR4P4, LOC100996750, DACH1, DLC1, PPP2CB, TLL1, CALD1, GRIA4, ZNF474, KIF20A,
SLC25A44, CWF19L2, ZNF475, HTN1, TTC8, ERC2, KAT8, ASB18, TRPS1, LRP12, RPS6KB1, DCAF8L2, TUBD1, USP7, PCDHA11, TSPAN8, SMIM36, MATCAP1, CCL11, FDCSP, GARIN3, DEFB4B, APOB, DAD1, IL20RB,
HIF1A, MAGEA1, ALG2, RRP15, LAPTM4A, FBXW7, GOLGA8F, AGFG1, H2BW1, MED12, LMOD3, TROAP, IDH1, STARD6, WDR17, TGM5, ADAMTS18, KLHL40, KLHDC9, KLHL24, RBM3, IL7R, RAX2, CYP2J2, SYTL5,
NCAPG, RSPO2, SPG21, ADCY10, DUXB, RNPEP, TMED7-TICAM2, ZNF516, SCRN3, DDX53, ADIG, CIRSR, MLIP, ATP1B1, TYW5, APOA4, CHRDL2, LTBR, EGFL7, SFT2D3, ACOX2, BAG3, DGCR2, SGSH, XIRP2,
QSOX1, KCNJ16, PIAS1, DHX34, EPB41, PPIAP39, PRKCQ, MARK2, KRT222, EIF3I, OSGEP, HIVEP2, PRR23E, PCDHGA2, PRXL2A, ANK1, DKK1, HERC2, TAS2R20, ANKRD12, RGS3, MSR1, PCDHA13, INPP4B, CPA2,
TCN1, EYA4, CDC73, KIF2B, KIAA2012, GMFB, RXFP2, AKR1E2, TLR7, TRAPPC2, OFD1, OR2AG2, DPCD, SLC38A11, ZRANB2, GCNT7, HTR1A, FATE1, ERICH2, TMEM156, DDX52, TRIM15, DHDH, SEMG1, THSD8,
SPRY2, PLA2G12A, HMGCR, RIN2, DNTT, CEP192, SHOC2, IGHMBP2, MRPL21, SMIM10L2B, TCF7L1, HES3, LY86, CD300LG, ZNF574, CCNL2, HAO1, H2AC14, H2BC14, HDAC6, CSF2RB, SLCO1B3, GDA, XAGE2, CTCF,
ATP10A, SLC22A9, RASSF10, AKR1C2, EMC2, SHISAL2B, PSMB11, NUDT16L1, SOX9, ETDB, HMGCS2, CLYBL, MRPS11, MRPL46, PPM1J, DOK1, ISL2, PHKG2, LRIF1, CSTA, ARHGAP32, NPAT, ATM, OR10H5, KLHDC2,
APP, PQBP1, RGMB, RNF138, CCDC149, KLK5, LAIR1, NR1H4, TAS1R1, CRYBB3, JAGN1, WASHC4, NCOA7, CBLL2, EID2B, PRKG1, GABRA6, PCDHB7, RHOBTB2, TMEM236, CYYR1, DELE1, WNK4, DIMT1, ETFB,
VWF, GABRG1, CPXM2, TLDC2, RGL4, ESRP2, LRRC36, MBL2, DERA, TMOD1, GLMP, MYH6, BPY2C, CLN6, KCTD2, SUN2, CIB1, RPLP1, DNAL4, MAPK9, UBE2G1, MYL11, IZUMO2, MATN1, ZNF567,
NUDCD1, ADM, GNB5, GPR176, TACC2, CPZ, PTGDS, CMA1, CFH, UTP14C, CTTNBP2, SLC25A46, ZNF445, TMED9, CD320, ZNF679, LRTM3, PEX5L, SLC40A1, TRIM49, NOL4, ATXN3, HAO2, STT3B, URM1,
LRP1B, TELO2, NFKB1, IDS, SPDYE13, POFUT3, TEX11, IFNA17, FGF10, AGBL3, TMC4, ASB5, ZMYM1, TRNAU1AP, SIGLEC16, MLC1, KRTAP9-8, KRTAP9-4, KRTAP9-7, SLC43A3, PPP1R21, ZNF43, TXNDC8, OXSR1, KRTAP9-6,
TPO, GBP7, TET2, CEP162, WHR1, CUEDC2, ATP5PB, PBOV1, IFNA13, TAS2R13, PIERCE1, LAPTM5, DPEP2, HSDL2, HOXC9, EIF3D, PPY, ARRDC3, COG8, PLPP6, AKAP1, PUSL1, ALMS1, NPC1L1, GOLGA6L7,
CENPE, LEMD2, PIK3CA, GJB3, MPO, KRTAP7-1, YME1L1, ZNF560, REX1BD, GRIFIN, VPS53, CYTH3, PEG10, EIF3B, GREM2, ZCRB1, PRB2, SMU1, MMGT1, RRAD, CSAG3, TNFAIP8

Link: https://ncbi.nlm.nih.gov/gene/7026
